DESERPIDINE
Homo sapiens, DGIdb

Targets (4):
- SLC18A2 (solute carrier family 18 member A2): inhibitor; ChEMBL
- AR (androgen receptor): DTC
- VDR (vitamin D receptor): DTC
- ACE (angiotensin I converting enzyme): TEND, TTD, TdgClinicalTrial
